# cell death

Organism: Arabidopsis thaliana
Source: Gene Ontology annotations
Aspect: biological process
Evidence codes: IMP mutant phenotype

Any biological process that results in permanent cessation of all vital functions of a cell. A cell should be considered dead when any one of the following molecular or morphological criteria is met: (1) the cell has lost the integrity of its plasma membrane; (2) the cell, including its nucleus, has undergone complete fragmentation into discrete bodies (frequently referred to as apoptotic bodies). The cell corpse (or its fragments) may be engulfed by an adjacent cell in vivo, but engulfment of whole cells should not be considered a strict criteria to define cell death as, under some circumstances, live engulfed cells can be released from phagosomes (see PMID:18045538).

Genes annotated directly (2):
- ARF1: acts upstream of, IMP PMID:32446355
- RIN13 (RPM1 interacting protein 13): acts upstream of, IMP PMID:32446355

Further genes annotated to more specific terms (136):
- ACD1 (Pheophorbide a oxygenase family protein with Rieske 2Fe-2S domain-containing protein)
- ACD5 (Diacylglycerol kinase family protein)
- AGP4 (arabinogalactan protein 4)
- AT1G13680 (PLC-like phosphodiesterases superfamily protein)
- AT1G14780 (MAC/Perforin domain-containing protein)
- AT1G17860 (Kunitz family trypsin and protease inhibitor protein)
- AT1G29850 (double-stranded DNA-binding family protein)
- AT1G58848 (Disease resistance protein (CC-NBS-LRR class) family)
- AT1G59218 (Disease resistance protein (CC-NBS-LRR class) family)
- AT1G72290 (Kunitz family trypsin and protease inhibitor protein)
- AT1G73325 (Kunitz family trypsin and protease inhibitor protein)
- AT2G41060 (RNA-binding (RRM/RBD/RNP motifs) family protein)
- AT3G04320 (Kunitz family trypsin and protease inhibitor protein)
- AT3G04330 (Kunitz family trypsin and protease inhibitor protein)
- AT3G13610 (2-oxoglutarate (2OG) and Fe(II)-dependent oxygenase superfamily protein)
- AT3G15010 (RNA-binding (RRM/RBD/RNP motifs) family protein)
- AT3G23020 (Tetratricopeptide repeat (TPR)-like superfamily protein)
- AT3G26470 (Powdery mildew resistance protein, RPW8 domain-containing protein)
- AT3G44670 (Disease resistance protein (TIR-NBS-LRR class) family)
- AT3G48080 (alpha/beta-Hydrolases superfamily protein)
- AT4G08540 (DNA-directed RNA polymerase II protein)
- AT4G24290 (MAC/Perforin domain-containing protein)
- AT5G10530 (Concanavalin A-like lectin protein kinase family protein)
- AT5G35450 (Disease resistance protein (CC-NBS-LRR class) family)
- AT5G48620 (Disease resistance protein (CC-NBS-LRR class) family)
- AT5G55580 (Mitochondrial transcription termination factor family protein)
- AT5G60140 (AP2/B3-like transcriptional factor family protein)
- AT5G65600 (Concanavalin A-like lectin protein kinase family protein)
- BAK1 (BRI1-associated receptor kinase)
- BCS1 (cytochrome BC1 synthesi)
- BIR1 (BAK1-interacting receptor-like kinase 1)
- BZO2H1 (bZIP transcription factor family protein)
- CAD1
- CEP1 (Cysteine proteinases superfamily protein)
- CNGC4 (cyclic nucleotide-gated cation channel 4)
- CPR5 (CPR5 protein)
- CRH1 (Histidine kinase-, DNA gyrase B-, and HSP90-like ATPase family protein)
- CRK10 (cysteine-rich RLK (RECEPTOR-like protein kinase) 10)
- CRK11 (cysteine-rich RLK (RECEPTOR-like protein kinase) 11)
- CRK12 (cysteine-rich RLK (RECEPTOR-like protein kinase) 12)
- CRK13 (cysteine-rich RLK (RECEPTOR-like protein kinase) 13)
- CRK14 (cysteine-rich RECEPTOR-like kinase)
- CRK15 (cysteine-rich RECEPTOR-like kinase)
- CRK16 (cysteine-rich RLK (RECEPTOR-like protein kinase) 16)
- CRK18 (cysteine-rich RLK (RECEPTOR-like protein kinase) 18)
- CRK19 (cysteine-rich RLK (RECEPTOR-like protein kinase) 19)
- CRK20 (cysteine-rich RLK (RECEPTOR-like protein kinase) 20)
- CRK21 (cysteine-rich RLK (RECEPTOR-like protein kinase) 21)
- CRK22 (cysteine-rich RLK (RECEPTOR-like protein kinase) 22)
- CRK23 (cysteine-rich RLK (RECEPTOR-like protein kinase) 23)
- CRK24 (cysteine-rich RLK (RECEPTOR-like protein kinase) 24)
- CRK25 (cysteine-rich RLK (RECEPTOR-like protein kinase) 25)
- CRK28 (cysteine-rich RLK (RECEPTOR-like protein kinase) 28)
- CRK29 (cysteine-rich RLK (RECEPTOR-like protein kinase) 29)
- CRK30 (cysteine-rich RLK (RECEPTOR-like protein kinase) 30)
- CRK31 (cysteine-rich RLK (RECEPTOR-like protein kinase) 31)
- CRK32 (cysteine-rich RLK (RECEPTOR-like protein kinase) 32)
- CRK33 (cysteine-rich RLK (RECEPTOR-like protein kinase) 33)
- CRK34 (cysteine-rich RLK (RECEPTOR-like protein kinase) 34)
- CRK4 (cysteine-rich RLK (RECEPTOR-like protein kinase) 4)
- CRK5 (cysteine-rich RLK (RECEPTOR-like protein kinase) 5)
- CRK6 (cysteine-rich RLK (RECEPTOR-like protein kinase) 6)
- CRK7 (cysteine-rich RLK (RECEPTOR-like protein kinase) 7)
- CRK8 (cysteine-rich RECEPTOR-like kinase)
- CRT1 (compromized recognition of TCV 1)
- CRT3 (calreticulin 3)
- CRY1 (cryptochrome 1)
- DELTA-OAT (ornithine-delta-aminotransferase)
- DELTA-VPE (delta vacuolar processing enzyme)
- DND1 (Cyclic nucleotide-regulated ion channel family protein)
- DR4 (drought-repressed 4)
- E2F3 (E2F transcription factor 3)
- EBP (ethylene-responsive element binding protein)
- EBS1 (EMS-MUTAGENIZED BRI1 SUPPRESSOR 1)
- EDR1 (Protein kinase superfamily protein)
- EDS1 (alpha/beta-Hydrolases superfamily protein)
- EFR (EF-TU receptor)
- EMB1290 (cysteine-rich receptor-like protein kinase 17)
- EP1 (receptor-like protein kinase-related family protein)
- EP3 (homolog of carrot EP3-3 chitinase)
- EPC1 (Nucleotide-diphospho-sugar transferases superfamily protein)
- EX1 (UvrB/UvrC domain protein (DUF3506))
- EX2 (UvrB/UvrC domain protein (DUF3506))
- FBR12 (Eukaryotic translation initiation factor 5A-1 (eIF-5A 1) protein)
- FMO1 (flavin-dependent monooxygenase 1)
- GFA2 (gametophytic factor 2)
- GP ALPHA 1 (G protein alpha subunit 1)
- HOT5 (GroES-like zinc-binding dehydrogenase family protein)
- HXK1 (hexokinase 1)
- HXK2 (hexokinase 2)
- KTI1 (kunitz trypsin inhibitor 1)
- LAZ1 (organic solute transporter ostalpha protein (DUF300))
- LAZ5 (Disease resistance protein (TIR-NBS-LRR class) family)
- LRE (lorelei)
- LSD1 (LSD1 zinc finger family protein)
- MC8 (metacaspase 8)
- MKK5 (MAP kinase kinase 5)
- MSL10 (mechanosensitive channel of small conductance-like 10)
- MYB108 (myb domain protein 108)
- MYB30 (myb domain protein 30)
- NAC089 (NAC domain containing protein 89)
- NDR1 (Late embryogenesis abundant (LEA) hydroxyproline-rich glycoprotein family)
- NLA (SPX (SYG1/Pho81/XPR1) domain-containing protein)
- NPR3 (NPR1-like protein 3)
- NPR4 (NPR1-like protein 4)
- NSL1 (MAC/Perforin domain-containing protein)
- NUDT7 (MutT/nudix family protein)
- PAD4 (alpha/beta-Hydrolases superfamily protein)
- PBS2 (cysteine and histidine-rich domain-containing protein RAR1)
- PCS1 (Eukaryotic aspartyl protease family protein)
- PEN3
- PLA2A (phospholipase A 2A)
- PLDDELTA (phospholipase D delta)
- RABG3B (RAB GTPase homolog G3B)
- RBP-DR1 (RNA-binding protein-defense related 1)
- RCD1 (WWE protein-protein interaction domain protein family)
- RIN4 (RPM1 interacting protein 4)
- RING1 (RING/U-box superfamily protein)
- RPM1 (NB-ARC domain-containing disease resistance protein)
- RPP13 (NB-ARC domain-containing disease resistance protein)
- RPP8 (Disease resistance protein (CC-NBS-LRR class) family)
- RPS2
- RPS4 (Disease resistance protein (TIR-NBS-LRR class) family)
- RPS5 (Disease resistance protein (CC-NBS-LRR class) family)
- RRS1 (Disease resistance protein (TIR-NBS-LRR class))
- SAG101 (senescence-associated gene 101)
- SAG12 (senescence-associated gene 12)
- SERK4 (somatic embryogenesis receptor-like kinase 4)
- SERK5 (somatic embryogenesis receptor-like kinase 5)
- SHM1 (serine transhydroxymethyltransferase 1)
- TSO2 (Ferritin/ribonucleotide reductase-like family protein)
- UBA2A (UBP1-associated protein 2A)
- VDD (VERDANDI)
- XBCP3 (xylem bark cysteine peptidase 3)
- XCP1 (xylem cysteine peptidase 1)
- XCP2 (xylem cysteine peptidase 2)

Identifier: GO:0008219
Parent terms: is a cellular process
Child terms with annotated genes: programmed cell death (137)
